GO term: regulation of generation of precursor metabolites and energy
Species: Gallus gallus
Database: Gene Ontology annotations
Description: Any process that modulates the frequency, rate or extent of the chemical reactions and pathways resulting in the formation of precursor metabolites, substances from which energy is derived, and the processes involved in the liberation of energy from these substances.
Identifier: GO:0043467
Parent terms: is a regulation of metabolic process
Regulates: regulates generation of precursor metabolites and energy
Child terms with annotated genes: regulation of glycolytic process (29); regulation of pentose-phosphate shunt (2); regulation of cellular respiration (17); regulation of glycogen metabolic process (18)
Aspect: biological process
Evidence codes: IEA electronic annotation

Genes annotated directly (3):
- CHCHD2 (coiled-coil-helix-coiled-coil-helix domain containing 2): involved in, IEA
- RBPJ (recombination signal binding protein for immunoglobulin kappa J region): involved in, IEA
- CXXC5 (CXXC finger protein 5): involved in, IEA

Further genes annotated to more specific terms (61):
- A0A8V0Y9D4
- A0A8V0YJ50
- AAED1 (AhpC/TSA antioxidant enzyme domain containing 1)
- ALDOB (aldolase, fructose-bisphosphate B)
- APP (amyloid beta precursor protein)
- CBFA2T3 (CBFA2/RUNX1 translocation partner 3)
- DYRK2 (dual specificity tyrosine phosphorylation regulated kinase 2)
- EIF6 (eukaryotic translation initiation factor 6)
- ENPP1 (ectonucleotide pyrophosphatase/phosphodiesterase 1)
- EP300 (E1A binding protein p300)
- ETFRF1 (electron transfer flavoprotein regulatory factor 1)
- FBP1 (fructose-bisphosphatase 1)
- FLCN (folliculin)
- GCK (glucokinase)
- GINS4 (GINS complex subunit 4 (Sld5 homolog))
- GLTSCR2 (glioma tumor suppressor candidate region gene 2)
- GPR50 (G protein-coupled receptor 50)
- HIF1A (hypoxia inducible factor 1 alpha subunit)
- IDE (insulin degrading enzyme)
- IFNAR1 (interferon alpha and beta receptor subunit 1)
- IGF1 (insulin like growth factor 1)
- IL10RB (interleukin 10 receptor subunit beta)
- INPP5K (inositol polyphosphate-5-phosphatase K)
- INSR (insulin receptor)
- ISCU (iron-sulfur cluster assembly enzyme)
- JMJD8 (jumonji domain containing 8)
- LOC101750560 (uncharacterized LOC101750560)
- LOC107051846 (uncharacterized LOC107051846)
- LOC121111712 (protein phosphatase 1 regulatory subunit 3E-like)
- MLXIPL (MLX interacting protein like)
- MTNR1A (melatonin receptor 1A)
- MTNR1B (melatonin receptor 1B)
- NCOR1 (nuclear receptor corepressor 1)
- OGT (O-linked N-acetylglucosamine (GlcNAc) transferase)
- P2RX7 (purinergic receptor P2X 7)
- PARK7 (Parkinsonism associated deglycase)
- PASK (PAS domain containing serine/threonine kinase)
- PFKFB1 (6-phosphofructo-2-kinase/fructose-2,6-biphosphatase 1)
- PHKA1 (phosphorylase kinase regulatory subunit alpha 1)
- PINK1 (PTEN induced putative kinase 1)
- PNPT1 (polyribonucleotide nucleotidyltransferase 1)
- PPARA (peroxisome proliferator activated receptor alpha)
- PPIF (peptidylprolyl isomerase F)
- PPP1CA (protein phosphatase 1 catalytic subunit alpha)
- PPP1R3A (protein phosphatase 1 regulatory subunit 3A)
- PPP1R3D (protein phosphatase 1 regulatory subunit 3D)
- PPP2CA (protein phosphatase 2 catalytic subunit alpha)
- PRELID1 (PRELI domain containing 1)
- PRKAG1 (protein kinase AMP-activated non-catalytic subunit gamma 1)
- PRKAG2 (protein kinase AMP-activated non-catalytic subunit gamma 2)
- PSEN1 (presenilin 1)
- PTH (parathyroid hormone)
- SIRT3 (sirtuin 3)
- SLC25A33 (solute carrier family 25 member 33)
- SLC2A6 (solute carrier family 2 member 6)
- SRC (SRC proto-oncogene, non-receptor tyrosine kinase)
- TIGAR (TP53 induced glycolysis regulatory phosphatase)
- TRAP1 (TNF receptor associated protein 1)
- TRIM63 (tripartite motif containing 63)
- TRPV4 (transient receptor potential cation channel subfamily V member 4)
- UCHL1 (ubiquitin C-terminal hydrolase L1)
